Leukocyte, Skin
Homo sapiens, CellMarker 2.0

Cell Ontology: CL:0000738
Papers: Integrated Skin Transcriptomics and Serum Multiplex Assays Reveal Novel Mechanisms of Wound Healing in Diabetic Foot Ulcers. Diabetes 2020 (PMID 32763913)
Tissue: Skin
Condition: normal

Marker genes (1):
- CD45RO : experiment (PMID 32763913)
